# proline dehydrogenase activity

Organism: Candida albicans SC5314
Source: Gene Ontology annotations
Aspect: molecular function
Evidence codes: IBA biological aspect of ancestor

Catalysis of the reaction: L-proline + a quinone = (S)-1-pyrroline-5-carboxylate + a quinol + H+.

Genes annotated directly (1):
- PUT1 (proline dehydrogenase): enables, IBA

Identifier: GO:0004657
Synonyms: proline oxidase activity
Parent terms: is a oxidoreductase activity, acting on the CH-NH group of donors, quinone or similar compound as acceptor
